Organism: Homo sapiens
Source: DSigDB
Evidence: text mining of abstracts

Genes named with it (6):
- INS (insulin): PMID 22809376, 20216207, 23667771, 20829521, 19688225, 21218002
- CYP2C8 (cytochrome P450 family 2 subfamily C member 8): PMID 24010633, 20488759, 21063774, 22688145, 22688145, 21840870
- HTR4 (5-hydroxytryptamine receptor 4): PMID 23831391, 24750304, 24750304, 22688145, 22688145
- HTR3A (5-hydroxytryptamine receptor 3A): PMID 21075553, 22513048, 22488022, 25032030, 23831391, 23786674
- PRL (prolactin): PMID 20530986, 22404893, 24324845, 23684968, 22664046, 21071352
- ARSA (arylsulfatase A): PMID 21313904, 23634564, 23233136, 24565386, 23493414, 22284315

Compound: metoclopramide
